Gene set: PIP(18:1(11Z)/16:0)
Species: Homo sapiens
Database: Harmonizome dataset HMDB Metabolites of Enzymes
Link: http://www.hmdb.ca/metabolites/HMDB09958
Set type: metabolite
Association: protein-metabolite associations by manual literature curation
Measurement: association by literature curation

Genes (80):
ACAP1 ASAP1 ATP10A ATP10B ATP10D ATP11A ATP11B ATP11C ATP8A1 ATP8A2 ATP8B1 ATP8B2 ATP8B3 ATP8B4 ATP9A CAVIN2 INPP5D INPPL1 PIGA PIGB PIGC PIGF PIGG PIGH PIGL
PIGM PIGN PIGO PIGQ PIGS PIGT PIGU PIGV PIGW PIGX PIGY PIGZ PIK3C3 PIK3CA PIK3CB PIK3CD PIK3CG PIP4P1 PIP4P2 PISD PITPNA PITPNB PITPNC1 PITPNM1 PITPNM2
PITPNM3 PLA1A PLCB1 PLCB2 PLCB3 PLCB4 PLCD1 PLCD3 PLCD4 PLCE1 PLCG1 PLCG2 PLCH1 PLCH2 PLCXD1 PLCXD2 PLCXD3 PLCZ1 PLEKHA8 PLSCR1 PLSCR2 PLSCR3 PLSCR4 PLSCR5 PLTP
PREX1 PTDSS1 PTDSS2 PTEN TPTE2
